# abnormality of the uvea

Organism: Homo sapiens
Source: Harmonizome dataset GWASdb SNP-Phenotype Associations
Set type: phenotype
Association: gene-phenotype associations by manual GWAS curation
Measurement: genetic association by data aggregation from genome-wide association and other genetic association studies

An abnormality of the uvea, the vascular layer of the eyeball. (Human Phenotype Ontology, HP_0000553)

Genes (443):
GABRG3, OCA2, HLA-DRA, IL23R, HERC2, STAT4, TSBP1, LPP, ATXN2, ATG16L1, NOTCH4, TNXB, BLTP1, RASIP1, OTUD3, ITGAM, HLA-DPA1, ERBB3, NAA25, BAG6, TAP2, MCCD1, CARINH, HLA-F-AS1, EHMT2,
CLEC16A, HLA-DMB, C2, CD58, NKX2-3, ETS1, MIR9-2HG, CTSH, HLA-DQA2, HLA-DQB2, HLA-DRB4, IL13, EVI5, TAGAP, ZGPAT, CFB, TNFRSF1A, TRAF1, TNFSF14, AHI1, TNPO3, LACC1, BTNL2, RNASEL, PUS10,
TNIP1, HLA-DQA1, TNFAIP3, GSDMB, CEP43, MST1, MMEL1, IFT54, BACH2, GLIS3, ANKRD55, CD86, SIRPG, IL2RA, HLA-DMA, CCR6, CD69, IFIH1, PRKD2, CYP24A1, METTL1, CDSN, SEMA3A, PSORS1C1, POU5F1,
CTLA4, STAT3, SP140, SRSF2, CBLB, PTPN2, TNFSF15, TCF19, KIF1B, SLC30A7, BANK1, RNF5, BRD2, NCOA5, SPRED2, PPT2, CDKAL1, ZMIZ1, STAT2, LOC100506459, ITLN1, JAZF1, INAVA, AGAP2, ATXN2L,
HORMAD2, SBNO2, DHX16, ICOSLG, AGER, TIMMDC1, CD247, MALT1, CD6, IGF2, PHRF1, MAPK1, DKKL1, ZNF767P, SKAP2, ICOS, HLA-DPB1, PXK, DOCK2, PLEK, PVT1, ARHGAP31, CD40, MERTK, SPATA2,
CLECL1, CD226, MPV17L2, C6orf15, ADAD1, CIMAP1B, IL7R, BATF, SLC15A2, UBASH3A, CTNNA3, LOC100506047, MLANA, ZFP90, SLC44A4, IL17REL, MACIR, FAM107A, HLA-F, RPS6KB1, KCNMA1, ZBTB46, MANBA, SOX5, PRRC2A,
HSPA1L, WHR1, MGAT5, EPS15L1, SKIC2, HCG22, PRKRA, HACE1, SPEF2, LOC100294145, NELFE, SAE1, AK5, SUMF1, MSH5, SNHG28, TMEM39A, MYNN, MPHOSPH9, CLSTN2, SYK, FLT1, ZNF433, HERC1, ARHGEF10,
GPC5, PVR, KIF21B, VAV2, GRB10, TRIM31, KANK1, MUCL3, ASAP1, LEKR1, PDZRN4, CSMD1, LINC01551, NDFIP1, DNAJB11, RAPGEF5, RELN, RPL5, RREB1, FCRL3, NRXN1, MOG, NLRP11, C1GALT1, EGFL6,
CHST12, TRIM2, ALPK2, PLCL2, CARMIL1, SLC24A3, TIAM1, TOGARAM2, PCSK5, TLL1, YWHAG, MET, AXDND1, OPCML, TG, KPNB1, IL12A, LOC100506023, NCKAP5, GPR75-ASB3, SAMD12, POPDC3, VTI1A, POU2F3, FHIT,
DDX39B, HSDL1, IMMP2L, ETV6, MTG2, CDH18, PCDH7, DYSF, DIPK1A, ELMO1, ERBB4, PHACTR2, HS6ST3, TRIM10, HDAC9, SDCBP2, NXN, TBC1D4, CLDN14, RNF213, PARD3B, TNKS, SMAD3, EFNA5, APBB1IP,
MFSD11, MCTP2, CNDP2, GRM7, DGKQ, DPPA2, PKIA, HEMK1, RBMS3, CCHCR1, MAML3, CYFIP1, NKAIN2, GATC, ALDH1A2, EVA1A, HSD17B2, CD300A, ZNF423, NSD1, CASK, COL27A1, SLIT3, NPHS2, DENND1A,
KDM7A, ERG, TGFBR3, LRRC4C, PSORS1C2, ANKRD26P3, GRIK1, NRG1, GALNT17, CTNND2, STX8, E2F5, MAGEB10, TNP2, RBFOX1, TRAPPC9, LOC388210, ST6GALNAC3, CACNA2D1, CPVL, MUC22, PTCHD1-AS, CPE, NDST4, KSR2,
ARHGEF12, CADM2, MUC21, SYN3, ZBTB20, CRACD, CPNE4, PFKL, AACS, RIN2, BABAM2, ARHGEF3, TRIM26, ASB3, APOM, DNAAF4, A2ML1, PLXNA2, TMEM45A, CNTN6, ROBO2, OSBP2, NCF4, IL6, EPHA6,
SFSWAP, LOC158435, RPS6KA1, ARHGAP17, PPP3CA, ZFP69, IL7, RAB3B, CACNA1E, ADAMTS5, HNRNPLL, RRP1B, ALK, ARMC9, GFI1, KDM4C, AGBL1, TSPAN16, IRAK2, GRIK4, GIMAP1-GIMAP5, DSCAML1, NOL10, TENM4, CENPM,
AGPAT1, CHODL, RSPO2, NPAS3, C1QB, SUSD3, SORBS2, CADPS2, FBXO32, USP8, HPGDS, DNM3, LRRK1, UNC5B, ODAD2, PTGER3, CTNNA2, ICAM3, KLHL3, MEP1A, ZDHHC21, RUFY3, ALDH2, TRIM62, GNPTAB,
CNOT11, PDZD2, CDH11, CDK6, TTYH2, IL12RB2, HAPLN1, COL25A1, TANGO6, PDE3B, IVD, GUCA1C, COX6B1, SCN9A, COPB1, PAK5, ZNF704, DDA1, MAP4K4, PARL, TAFA1, ZNF30, SASH1, SPTA1, TCN2,
ZNF792, USO1, ERAL1, HEPHL1, ZC3H4, ICA1L, GRSF1, ELOVL6, HSPA8, RLF, CHLSN, NAGA, MXD1, TBCD, HDGFL3, USP44, DIAPH1, CYB5B, ROCK1, C8orf34, STPG2, LOC440600, ANPEP, SLC47A2, TRAF3IP2-AS1,
KLRB1, FAM222B, FAM117B, CRX, CELA3A, BPTF, CCDC33, MRPL30, DSCAM, TRAF4, LIN7B, CDKL2, ANGEL2, STK39, KNSTRN, DBF4, CEP192, SLC25A40

Link: http://jjwanglab.org/gwasdb/gwasdb2/gwasdb2/go_trait/HP:0000553
